Adult 1 6 Thion Et Al. 2018
Homo sapiens, Enrichr library MAGNET 2023

Set type: genes differentially expressed in disease samples or models against controls
Resource: https://magnet-winterlab.herokuapp.com/

Genes (1623):
GARNL3, TSHR, MAN2C1, SEC31A, TDRD7, HMCES, LONRF3, RIN2, TMEM106B, SIRPA, NTPCR, ZBTB7A, SEC14L1, NRARP, DLGAP4, ASB13, MBNL2, LEFTY1, SIK2, H3-3B, C12orf57, ZSCAN18, ATP6V0A2, SUSD3, GSG1,
CLDN7, CLIP2, RHBDL2, GPR107, SNTA1, CALM2, RASGRP3, CMTM3, SNAPC4, CLEC5A, FBXL5, SHISA7, ENC1, RCSD1, SLC12A9, CCDC62, TRIM36, SALL2, ST3GAL5, IL10RB, MICALL1, FRMPD3, UFL1, ADNP2, GADD45B,
TNFRSF12A, SON, ABHD4, M6PR, FCHSD2, LMF1, ADRB1, MYO1B, MRAS, IL7R, PHYHD1, GGNBP1, MKRN1, SBNO1, PTCHD1, CTNS, PIM2, NEK3, KLHL35, BEND6, KLF4, SLAMF1, SLC25A28, NSMAF, PIP5K1C,
ENPP4, CTSO, CD84, G6PC3, RHOG, CST3, PAXBP1, C1QC, PACS1, LMTK1, ZMYM6, HAVCR2, MAP3K5, RAB6B, RGMB, UBB, CDADC1, IFNGR2, BSDC1, VPS18, SMOX, PLA2G4B, MON2, SLC22A13, NIPAL1,
PTMS, SNORA70, IQCE, SF1, GPR183, CABLES2, DCTN2, MAN2B1, CYLD, CEP63, TYROBP, VIPR1, XYLT1, ADAMTS1, ZMYM5, CAMSAP2, ALG5, RDH14, ADAMTS6, TMBIM6, TNFRSF1B, CSF1, TTC28, TRIM2, RNF38,
GSE1, FBXW4, ELK3, DNAJB2, ABHD16A, NCSTN, KCTD6, KDM4B, SLC9A8, PMP22, GOLM1, RAB40C, PLXNB2, PHLDA1, TLE2, KCNIP3, ZNRF1, ATP8A1, MAPK14, GIT2, JUN, HERC2, PTTG1IP, GDI1, DYRK2,
TMEM64, ALDH3A2, CLK2, SLC30A7, SLC9A1, KLF7, AMOTL1, DENND4C, CD22, PDLIM4, MED12, ACOX3, RNF130, NEGR1, ATN1, LAIR1, CNTN5, MGLL, KANSL1L, ST14, SCAMP5, GNS, ACVR1, AGO4, KMT2E,
MBOAT7, VTN, SOX4, EVA1A, TLR9, LAMP2, SURF2, COMT, SLC35F3, SYNGR1, PDE1B, SCARF2, NFIA, RFX3, MAP3K14, CEP170, KCTD12, ZFP69, LETMD1, HYKK, MCFD2, PMEPA1, NLRP14, TIMP2, DHRS7B,
SLC39A12, RGS10, FCHO2, PLCD1, IMPACT, HSD17B8, TRAPPC6B, OPHN1, SLC35A5, CTNND2, GPR34, FAF2, FAM199X, MECP2, LPAR6, CD68, PARP6, ANK2, CCNL1, ACAP2, TCEAL1, RELA, CDK5, LYPD6, HPS3,
CTSZ, CEP41, DOCK10, ITCH, UGGT2, PIK3R1, CASK, LETM2, SIDT2, PTPRZ1, IFT172, IL15, CD37, TSPAN33, TBC1D23, HECA, PHF20L1, IRF5, TTC39B, SLC11A1, FAM193B, FBXO8, CEBPG, RPS6KA5, DTX4,
ACCS, RAP2A, CLK1, PNPLA7, PTP4A2, LDB1, RNF215, INPP5K, MMP11, DDB2, NFAM1, TCIRG1, IDI2, RNF13, YOD1, REL, LRFN3, LIME1, LRCH1, RUNX1T1, PNRC2, ATG5, FBXL4, MVB12B, MTERF3,
TMED4, FMNL2, TPRA1, TMX4, IL16, EMC9, MGAT4A, HK3, GNPTG, ADIPOR1, PRIMPOL, HBEGF, BBC3, KRIT1, NOXO1, MTCL2, UBL3, RNF11, PHIP, TBC1D10A, TNRC6C, SLC6A8, ANKS3, TBC1D9, GRINA,
CHST1, BMP8A, WLS, CHST3, ZDHHC1, TMEM168, ARIH1, RNF6, WNK1, FILIP1L, UNC93B1, URGCP, RNF31, SLC7A7, PCDHGB2, CABLES1, ITGAE, FBXL3, CD164, CCDC107, GADD45G, ERRFI1, P2RY6, CCDC93, PAQR5,
GNG7, SMIM14, ZSWIM6, CD83, CAMKK1, FNBP1, GCNT1, LTC4S, ARMCX5, FBXO7, ENPP6, PEAR1, CAPN3, RNF122, INPP4B, C1QA, TYW2, LHFPL2, CREB3L2, PFKFB3, IL21R, DCTN5, IL27, SLC41A3, SMIM19,
RAP1GDS1, MYCL, MKS1, TAPT1, SIPA1, KDSR, IL18, POU5F2, RANBP10, CCR5, AP4E1, IP6K1, LDHB, RCAN3, CD14, ANGPTL7, CRBN, ANKLE2, MAN1B1, FHIP1B, FAM3A, LYL1, FKTN, AMFR, COG1,
RBM18, PPP1R26, MFSD11, HM13, PPOX, ABCC3, COMMD8, PKN1, COG3, AGO3, FEZF2, TGIF2, NOS1AP, UBA52, NCF1, FMNL3, FZD7, IPCEF1, PLXDC2, UBC, KLHL24, BRWD1, PCED1A, PLOD3, RPS6KB1,
CD53, FBXL12, GTF2IRD2, STK25, SNPH, ARHGAP27, MORC3, LHX4, ABCA3, GFPT1, TRIM39, ICAM1, FAM76B, NIPA1, ROGDI, ZFYVE27, LRRFIP2, TMEM204, MYO18A, GPR137, NAV3, GRAMD1A, LIPH, SLC24A3, PPM1E,
BNIP3L, VAMP2, TRIO, DLG3, ARHGEF1, CEBPA, OSM, RPS6KA3, ANKZF1, PELI1, SIRT7, ZYG11B, SOCS5, ZFPM1, CDK19, ZBTB18, ST6GALNAC3, HMG20A, CMTM6, FRS3, LANCL1, ATP2C1, PPARGC1B, IRF1, RIGI,
NPC1, ERGIC3, SLC12A6, HEXB, PON2, RDH5, ZFP37, CDK5R1, GGT5, TRIM3, SLC13A3, RNF121, KAT8, IL10RA, FNDC3B, CDIPT, GNG10, HSD3B7, TMED8, RSPH9, PIAS3, YPEL5, CSF2RBP1, GTPBP2, CMTM8,
AGRN, CD9, SMAD1, DYNC1LI2, CREB5, ELMO1, ZRANB1, TOR1AIP1, SMARCD3, KHDRBS3, ARMCX3, SPECC1, MAP4K3, IGLL1, THTPA, EPSTI1, GNAL, GMPPA, TMEM33, ACRBP, FAM13B, DOCK4, DBX2, HYAL3, TBC1D5,
CEBPD, TOB2, SRPK3, ARHGAP32, GDE1, CYP27A1, PADI2, TMEM59, CYTH4, PNMA1, CCDC162P, SDF2, JAM2, IFT38, RBAK, STXBP1, ALG1, BTBD19, PPP1R9A, EVI5, CAMLG, NFX1, RGL3, UNC13B, CRAT,
TSPAN31, ZMYM2, PELI2, CTSL, PIK3AP1, HDAC10, SLC38A2, PTAFR, LPCAT2, CTTNBP2NL, HAGH, IFITM10, WDSUB1, GTF2H2, TRIP6, BIRC2, JAK2, CYFIP1, KANSL2, ITPRIPL1, ATOSB, SOX14, USP24, NAA35, GRIPAP1,
ZFP28, FHIP2A, SSH2, LRRC39, ZNF276, JPH3, CDS1, VEGFB, FRRS1, PLGRKT, PLA2G15, ERMARD, PCOLCE2, UBXN7, GIMAP8, TTC19, GPS2, RNPEPL1, NFKBIE, PRKAR1A, CLCN7, MFHAS1, MATK, XPR1, PGRMC2,
ANKRD12, LZTR1, RSAD2, SMAP2, TXLNG, SERPINF1, SATL1, PLXDC1, CENATAC, TNRC6B, FBXO4, GDF15, SKIL, DAGLB, CTSS, ABCG1, SCAMP2, AK1, SERPINA12, ARSG, TAGAP, KIF9, DENND4B, LY6G6E, NIPAL4,
PPFIBP2, ZFP36, PTTG1, FGD2, DNAJA4, LDAF1, TCEA2, RABEP2, NR1D2, NCKAP1L, HS6ST1, ABCB4, KCNK13, GAB2, POU2F2, ABHD3, NUCB1, GPCPD1, ODF2L, PROS1, ACVR2B, TMCC3, AMPD3, MBTPS2, RABAC1,
CASS4, TGM5, ENTPD4, SAYSD1, PACSIN1, LGALS3BP, PRF1, PRM3, USP33, LY86, NXF1, CIB2, OS9, PDGFB, NATD1, RNASEH1, ZCCHC14, MIB2, NAPG, SPARC, COMP, ITPR2, MERTK, TMEM68, DBP,
UBR1, TERF2IP, NEURL4, CAMTA2, LRP10, DRAM2, IDS, ATF3, VPS11, PLD3, SLA, RXRB, MTX3, DCAF17, ASAP3, ASAH2, CCNG2, MSRB2, TJP1, SARAF, E4F1, MYO1C, SCARB2, MED15, ZNFX1,
TAL1, NFRKB, SIPA1L2, ATP9B, FBXO32, PNPLA8, PPCDC, KHNYN, ALK, POLD4, HSPA1A, ATAD1, NBEA, KIDINS220, DIP2B, LIPN, IL13RA1, TMBIM4, RBM26, MYSM1, IKBKG, SLC29A3, OSCP1, NAGA, RHBDD2,
PREX1, TMEM102, MIF4GD, SENP6, PLEKHA1, ALOX12, OXCT1, OLFML3, TNFAIP2, INSIG2, GPBP1, ZBTB24, SOCS6, IRF9, MYL2, KCNRG, BBS9, PLEKHM2, SLC18B1, IL6ST, MEF2A, TM9SF4, RASSF5, BACH2, RAD9A,
CD81, TLR7, RAPGEF5, DAAM1, PRR18, ACP2, ZFP30, PFKFB2, ATXN7, TSC2, ZBTB2, ZFHX3, P2RX7, CAMK1, LGMN, SLC25A37, RNF19B, PLCL2, REEP5, KCNK3, HSD17B4, ATP13A1, JKAMP, ADCY7, UTP20,
SMG6, SLC44A2, CUL9, IFI27, ADM, RAB11FIP2, DBNL, C2CD3, CD82, SLC37A2, PDK1, SGK1, CCDC144BP, PIBF1, HNRNPDL, THOC2, DTX3, SS18, ZFTRAF1, BRF1, TRAPPC9, GALNT1, MYADML2, CERS2, PLEKHA2,
TMEM100, SNCAIP, ACP6, LAMTOR4, PANK4, MAST3, ULK1, MAP1LC3A, FOXP2, ZFP62, UBN2, ADCY6, APPL2, PTPRM, HMBOX1, HBP1, PKDCC, TPST2, DPY19L4, RAPGEF1, SULT1A1, ARL8B, SLC25A17, TMEM184B, FKBP7,
TRPM4, RPTN, RSF1, SH2B1, ANKHD1, CCNDBP1, PGM5, TXNIP, SLITRK5, LAG3, GHSR, TRAM1, UNK, ABI1, CD276, OMA1, ADNP, REP15, P2RY13, POLR3A, DNASE1L2, CACNA1D, RTN4RL1, ADORA3, SBF2,
ELAC1, GM2A, NDFIP1, LYZL4, INPP5D, MAU2, MMP14, ORMDL3, RTN4, ATF2, BAIAP2L2, CLGN, EPC1, NLRC5, SPAG11B, ZXDA, SSR1, TMEM88, ZFP1, INAFM1, ULK3, ZCCHC7, RELL2, COASY, SPRR1A,
UBE2L6, RNF34, PYROXD2, MAN2B2, BICD2, GPR108, METTL17, RSRC2, ERCC5, ABCD2, SAMSN1, TGFBR1, KLHDC1, ANKRD13D, NCOA1, FBXO11, KCNMA1, HEXA, ATF4, TRPM2, ARGLU1, CANT1, DNAJC28, SAR1B, CDK10,
TOMM34, FGFRL1, NCKAP5L, SCAMP1, TSPYL5, IRAK1, TMEM50B, YIPF3, CTC1, ATP11C, GAB1, SH3KBP1, AKAP11, UGGT1, B3GALT5, KCND1, TMEM135, SPDYA, RC3H1, THAP3, STAMBPL1, GALNT11, SLC44A1, ST3GAL3, FRYL,
TNFRSF17, PDZRN4, NEK1, SH2D6, DYRK4, POLI, PPP1R3D, COL27A1, CCDC47, SIRT4, ASPH, SFT2D2, PTPDC1, RHOT1, CSGALNACT1, HVCN1, SLC61A1, GPRASP2, FMO5, UBXN6, PIGK, NAT1, SLC35B2, BLTP3A, TTLL3,
ANG, LY6E, SPART, VSIG10, OGT, BRD9, SYNJ2, ERN2, LY96, DENND4A, ARMCX6, ZFP90, ACIN1, FBRSL1, CD151, CNGA4, NUMB, FAM3C, MAML2, HPGDS, MARCO, GPR83, PRCP, CLASP2, ZC3H7A,
EXD2, CDK9, IL1A, CNOT4, JMJD8, STAU1, KRTCAP3, FLCN, KLHDC8B, FCHSD1, BTBD6, SALL3, MBLAC2, TSTD1, TBXAS1, KMT2A, SORT1, CYSLTR1, YIPF6, RHBDF1, KAT6B, PALD1, LGALS8, ANKRD10, MARCKS,
LMO2, AKAP8L, GPR137B, CLASRP, PAN2, LTBP4, SLC16A9, CD80, TMEM167B, SLC1A4, DENND5A, HFE, SLC7A8, STX7, CSMD3, IRAK2, GPR146, EPS8L1, ZBTB41, PRKAB1, SPAST, JUNB, P2RY12, MED22, PCDHGA4,
PCDHGA1, HCRT, CYB561A3, MED7, RBFOX1, DDX3Y, IFT140, CSRNP2, WHRN, NSMF, BMPR2, OLFML2B, SSH3, GRN, CHD2, PNPLA2, ZFP82, SLC29A1, FOXJ2, LPXN, ARMC3, ZER1, DVL1, RALA, KRI1,
HK2, DDHD2, KLHL7, ARL4C, FNIP1, KAT2B, NR1D1, CEPT1, RILPL1, BCAS3, MIEF2, CSF3R, PARP8, PIK3R6, CLDN23, CADM1, SNN, BOD1L1, LEMD2, TOM1L1, CEP152, NDRG3, APBB2, UBAP1, TANC2,
LACC1, CXCL16, HPS4, ERLEC1, GPR162, CYTH3, ANKRD39, BCOR, WSCD1, SYNE4, GPR155, ITGB5, SFT2D1, S1PR4, PPP1R1B, KIF3B, FAM120B, HSBP1, POLG, WHAMM, NBR1, DOCK8, GPSM1, TM9SF2, CHM,
DUSP6, USP22, GOLGA1, SERPINE2, CREBL2, ZNF318, MLXIPL, PNISR, GPR160, ZBTB9, MPV17L, WDR47, MAG, UCP2, CAPN7, RIC3, RNF145, SLC1A3, PIK3CA, TAP2, GSDMD, CEP95, BMP1, SGCB, RHBDD1,
CNOT6L, RASA4, KLHL5, SCYL3, ABHD12, CAPNS2, ATP8B1, ZCWPW1, CPSF7, MYO1E, B2M, CEACAM1, FBXO9, SHISA5, PLCB2, TMEM127, VAMP4, CREB3, PAQR7, TIPE2, CRACR2B, NUDCD3, RAB33B, TMEM44, RLF,
ADPRM, RNF183, PPP2R1B, RBM5, CASC3, ASAH1, KLHL22, TNS1, CHUK, TNIP2, TMEM63A, PPFIA4, TAP1, SLC12A2, GANC, CAMK2N1, SRC, SEMA4D, MFAP3, RORA, MBNL1, PIP4K2A, WIPF2, TMEM140, ARHGAP4,
BLNK, SYF2, HSF2BP, MTMR10, PLEKHF2, CHMP7, PLD1, EEPD1, CTSD, ARL5C, TLR1, EDEM2, SLC46A1, THSD4, TK2, RNASE4, MMP2, RCBTB2, LEPROT, SELPLG, DALRD3, DDX5, C1QB, SSPN, RICTOR,
LRRC45, MMS19, FBXO10, KCTD21, FHOD1, ATP6AP1, APC, BET1L, JAKMIP1, THADA, SPAG1, CAMSAP1, AMIGO1, METAP1D, GNA11, ADAM17, ULK2, RGL2, ARHGAP24, UBP1, PAG1, CASP4, BBS4, TMX3, CIART,
N4BP2L1, NFIX, KDM7A, NUAK1, ARHGAP17, SPINT1, SREK1, CHST7, EMC10, DHRS7, SAFB, EFCAB14, RAC1, KCP, SLC39A7, ZDHHC13, MKNK1, BCO2, GLT8D1, FHIT, PIK3C2A, BMI1, ARAP3, PRPF40B, TICAM1,
TMED7, ICOSLG, TBX6, HSPB1, CSNK1E, LRIG3, TMEM42, TENM2, CSF1R, ZSWIM8, RAB3IL1, OCIAD1, TSPAN7, LMAN2L, ZDHHC9, TGIF1, OGFRL1, SCAI, PPP2R3A, RMND1, IQSEC2, EEIG2, PIGU, JAG2, PLCB3,
ZSCAN26, RNMT, AFMID, FAM117B, DHX34, TTI1, SUN2, PARP16, NAV1, ABCD1, USP8, ARID4A, TRIM11, PRSS53, DENND1C, GSTO2, RAB24, NIPBL, WDR37, B4GALT3, SUCO, DMTF1, RAB3A, NPY1R, ZKSCAN5,
WARS2, DDRGK1, PTPRS, ISCU, FNBP4, MYO18B, ZNF260, F11R, ADTRP, CNR2, DCP1B, TMEM50A, SMIM8, CD33, IGBP1, SNX17, UBLCP1, PRKCB, DBNDD2, TEF, UBE2A, LRBA, VWA5A, PMIS2, PCDHGA8,
AP5S1, PKD2, APP, RFT1, SNCA, PPT1, BRAT1, PAPSS1, AS3MT, LRRC57, CPEB2, STRADB, FRY, SLCO2B1, RYK, SPATA2L, HYCC2, QTMAN, MIMS2, CSAD, WDFY1, ATOSA, NOD1, CACNG5, ANKRA2,
SPTY2D1, BIN1, MDC1, HDAC11, KBTBD2, DNAJB12, THUMPD2, AFTPH, LRIF1, KLHL25, KDM3A, SERINC1, ADARB1, SNX10, SCOC, GALT, SLC35A2, TRMT1L, SH3BP2, ZMAT1, KHK, SGPL1, ATXN2, CMYA5, PORCN,
TBC1D17, CRKL, NUDT16, RING1, CLK4, JUP, NUAK2, CLOCK, TIPE3, TSPAN18, KLF2, PHC3, ATF7, DOCK9, TM2D3, OSTM1, MANEA, ARHGAP22, HRH2, GPC2, CRYBB1, RNF103, TMX2, FIRRE, RNF141,
TMEM260, ABCB9, TTC12, BMF, EDN1, PCMTD1, DGKA, TUG1, ALOX5AP, TTC17, BMAL1, TMEM119, EIF4A2, ITGAX, CTSH, PBX4, GPX6, TMEM184C, USP30, THUMPD3, ANXA3, MYOCD, GBGT1, GAL3ST4, TSPAN3,
PPM1L, PRMT2, GADD45A, PTPRO, PON3, PRRG2, SIPA1L1, KRT75, TMC7, CD72, POGZ, ELAVL4, RBBP9, SHC2, TMEM65, TLE3, CERS4, AIF1, CARD6, LEPROTL1, DUSP16, MPEG1, ENTPD1, ZMYND11, ITGAV,
SNX29, TLE1, FAM167B, PEX3, ELL, PFKFB4, RSBN1L, TMEM86A, TBC1D12, SYT8, SYNGR2, KDM5B, TGFBR2, TRIM43B, FAM167A, TRIM26, TOR4A, TNS3, ABCC10, SNX19, RNF166, AREL1, ZDHHC8, CHKB, POFUT1,
SMPD1, ONECUT2, YPEL3, NAGPA, IVNS1ABP, RBM6, SRGAP2, KRABD3, INHBA, KLRK1, RHOB, CBX7, F9, CYB561D1, CYP24A1, CBR3, VMA21, CD86, DENND6B, GAA, FCRL1, TLR4, TIGD4, DDO, MAN2A2,
FOXJ3, AGPAT3, CBR1, ALAS2, MYO6, CHKA, SMAD3, POGLUT1, PITPNM1, CD274, PPP1R15A, EPHX1, FBXW5, ATP11A, FCGR2B, LBX2, PRKAA2, USP35, PINK1, TMEM9B, B3GALT4, MSL1, NOTCH4, AP3M2, EMC3,
MAML3, PARP10, EXTL3, EBF3, GJA5, DGKQ, KCTD2, BTG1, UBA7, TBL1XR1, PABPC1, CACNA1S, SLC35A3, RPS6KA1, HSD17B1, SLC10A3, IFNGR1, GIMAP6, MADD, SNORA65, TTC8, SALL1, SAFB2, ST3GAL6, CFAP74,
LAPTM5, ABCA9, ADD1, TXNDC15, ARL5A, CTSF, TEC, NFKB1, AKR1B10, TCN2, MEIS3, VPS41, ITGA9, TLR6, GPR84, BROX, STARD3, ABTB1, CTBP2, FRMD4A, TNF, NFKBIA, ZC3H6, GP9, VAV1,
TNFSF10, THSD7B, MGRN1, SDK1, RASAL3, ANGEL2, ZKSCAN4, ANKRD61, CR1L, CDH23, TMEM176B, TYK2, HEXD, FAM131A, NUP58, ZMYM3, CERK, NXT2, CAMK2G, SNX13, SENP2, COL6A3, POU6F1, STX18, TLR2,
HACL2, TNFRSF21, FKBP14, HNRNPH1, SLAMF9, ADRB2, MAN1C1, PIK3CG, TAPBPL, DNAJC7, PRKCA, GNA15, PARVG, SNX14, RFFL, RAB5A, RNF167, AKNA, TPRG1L, HPGD, GINM1, AUP1, LRRC3, ANKRD13A, SLC38A9,
MTDH, UTS2B, TPPP, SERINC3, SDF4, FARP2, TRIM23, HSPA1B, CHD6, ARHGAP12, KLF12, ANKS6, EVI2A, ALAS1, MEGF8, DDX31, WSB1, ARSA, SEMA4G, TMEM43, GDPD3, SMYD3, STX5
